# appearance

Organism: Homo sapiens
Source: Harmonizome dataset GeneRIF Biological Term Annotations
Set type: biological term
Association: gene-biological term associations from literature-supported statements describing functions of genes
Measurement: association by literature curation

Genes (131):
IL1A, SOD1, ERCC4, TOP1, MED12, LMNA, ERCC2, ATXN7, TGFB1, DDIT3, KDM1A, ATR, NES, TGFBI, FBRS, DRD2, APP, SPARC, SOX6, TARDBP, PDPN, CDX2, TNFRSF1A, PPARG, TRG,
IL3, SLC22A1, RET, XRCC1, ATG14, ITGA5, LPL, DSG3, DRD3, DKK1, ACTA1, LCN2, FTO, FABP7, XRCC3, INHBA, MYC, VEGFA, CD34, HPSE, EP400, S100A4, IL18, TASP1, APOBEC1,
CYP11B2, CTNNB1, CEP290, RCOR1, NTRK3, TRB, CLPP, OGG1, TRAPPC9, VDAC1, RBP4, EGFR, SRSF1, CTLA4, JARID2, LRRK2, EPO, PIK3C2B, NUP62, IL6, TH, IGFBP3, MUS81, MLC1, TMPRSS2,
MIR148A, KRAS, BLVRA, ATXN1, PTEN, ESR1, GRIN2B, H2AX, SENP5, ITGA2B, NR2E3, NGF, PIN1, CFTR, FBN1, BMP4, TRAF3, FLG, NPHP1, SKP2, HTR2A, GSTT1, IDO1, CXCL12, SFRP2,
HRAS, MAPK14, KCNJ11, CALR, ITGB3, ERBB2, PTH, MMP3, GAA, AR, CA9, CLPX, NME1, MAPT, CYP19A1, CXCL8, TP53, IKZF1, OPA1, HDAC9, EDN3, PBK, KRT18, CDH1, TRIM44,
AHI1, COMT, C5AR1, EYS, ST6GAL1, TLR4
